Organism: Homo sapiens
Source: miEAA, GO Annotations indirect mature

microRNAs (2):
hsa-miR-24-3p hsa-miR-16-5p

microRNA set: phosphoenolpyruvate carboxykinase activity (GO:0004611)
